multivesicular body assembly
Sus scrofa, Gene Ontology annotations

The aggregation, arrangement and bonding together of a set of components to form a multivesicular body, a type of late endosome in which regions of the limiting endosomal membrane invaginate to form internal vesicles; membrane proteins that enter the internal vesicles are sequestered from the cytoplasm.

Identifier: GO:0036258
Synonyms: multivesicular body biogenesis; MVB biogenesis; MVB formation
Parent terms: is a multivesicular body organization; is a organelle assembly
Aspect: biological process
Evidence codes: IEA electronic annotation

Genes annotated directly: involved in, IEA (7):
SNF8, STAM2, STAM, VPS4B, VPS4A, VPS37B, RAB11A
